Set: PRMT3 human tf ARCHS4 coexpression
Species: Homo sapiens
Database: Enrichr library ARCHS4 TFs Coexp
Set type: genes whose expression correlates most with the named gene across public RNA-seq samples
Resource: http://amp.pharm.mssm.edu/archs4

Genes (299):
ABCE1, ACTL6A, AMD1, ANAPC1, API5, ARHGAP11A, ATIC, ATP11C, BCCIP, BLM, BMS1, BRCA1, BRIX1, BUB1, BUB1B, BUB3, BZW1, CACYBP, CAND1, CAPRIN1, CBX3, CCNA2, CCNB1, CCT2, CCT3,
CCT4, CCT5, CCT6A, CCT7, CCT8, CDC123, CDC25A, CDC45, CDC6, CDC7, CDCA7, CDCA7L, CDK1, CEBPZ, CENPN, CENPO, CENPU, CEP55, CHCHD4, CIP2A, CLNS1A, CNBP, CSE1L, CTNNAL1, CTPS1,
DCAF13, DCP2, DDIAS, DDX18, DDX21, DEK, DEPDC1, DEPDC1B, DHFRP1, DHX15, DHX9, DKC1, DLD, DSN1, DTL, EBNA1BP2, ECT2, EEF1E1, EFL1, EIF1AX, EIF2S1, EIF3E, EIF3I, EIF3M, EIF4E,
ENO1, EPRS1, ERCC6L, ETF1, EXO1, EXOSC3, EXOSC9, FANCI, FARSB, FBXO5, FEM1C, FEN1, G3BP1, GART, GGCT, GINS1, GLO1, GLRX3, GMNN, GMPS, GNL3, GNPNAT1, GPATCH4, GTPBP4, H2AZ1,
HAT1, HAUS1, HAUS6, HEATR1, HELLS, HMMR, HNRNPA2B1, HNRNPC, HNRNPF, HNRNPR, HPRT1, HSP90AB1, HSPA8, HSPA9, HSPD1, IARS1, IDE, ILF2, IMPDH2, INTS13, IPO5, IPO7, KIAA1143, KIF11, KIF15,
KIF20B, KIF23, KIF2C, KNTC1, KPNB1, KRR1, LARP4, LARS1, LDHB, LRPPRC, LTV1, LYPLA1, MAD2L1, MASTL, MCM10, MCM2, MCM3, MCM4, MCM6, MCM7, MELK, MRPL11, MRPL3, MRPL37, MRPS27,
MRTO4, MSH2, MSH6, MTHFD1, MTHFD1L, MTHFD2, NAA25, NAA50, NAE1, NAT10, NCAPG, NCAPG2, NCBP1, NDC1, NEMP1, NIFK, NIP7, NME1, NOC3L, NOL10, NOP16, NOP58, NPM1, NUDCD1, NUDT21,
NUP153, NUP155, NUP188, NUP205, NUP37, NUP50, ORC1, PA2G4, PAICS, PAK1IP1, PARP1, PARPBP, PBK, PCNA, PDCD11, PHB1, PHB2, PLK4, POLA1, POLE2, POLE3, POLQ, PPA1, PPAT, PPIA,
PRDX3, PRIM1, PRKDC, PRMT5, PRPF40A, PRPS2, PSAT1, PSMA2, PSMA4, PSMD11, PSMD12, PSMD14, PSMG1, PTGES3, PUM3, PUS7, RAD51AP1, RAN, RANBP1, RARS1, RBBP7, RBBP8, RBMX, RCC1, RFC2,
RFC3, RFC4, RFC5, RFWD3, RIF1, RND3, RNF138, RPA2, RRM1, RRM2, RRP1B, RSL1D1, RTCB, RUVBL1, SAE1, SERBP1, SF3A3, SINHCAF, SKA3, SLC16A1, SLC25A13, SLC25A5, SMARCA5, SMARCC1, SMC3,
SMC4, SMS, SNRNP40, SNRPA1, SNRPB, SPDL1, SRPK1, SRSF1, SRSF10, SRSF7, SSB, STIL, STK26, STYX, SUPT16H, SYNCRIP, TAF9, TARS1, TCEA1, TCP1, TFAM, TIMCC, TIMELESS, TMPO, TMX1,
TPX2, TRBV6-2, TRBV6-3, TRIP13, TRMT10C, TSR1, UCHL5, UNG, URB2, USP1, VRK1, WDHD1, WDR12, WDR3, WDR36, WDR43, WDR75, WDR77, XPO1, XPO5, XPOT, XRCC5, XRCC6, ZWINT
